GO term: DNA topoisomerase III-beta-TDRD3 complex
Species: Danio rerio
Database: Gene Ontology annotations
Description: A protein complex that has DNA topoisomerase type I and RNA topoisomerase activities.
Identifier: GO:0140225
Synonyms: Top3-beta-TDRD3 complex
Parent terms: is a protein-containing complex
Aspect: cellular component
Evidence codes: IBA biological aspect of ancestor

Genes annotated directly (1):
- tdrd3 (tudor domain containing 3): part of, IBA
